Structure: peripheral glial cell 4 of SNc
Species: Drosophila melanogaster
Database: Alliance of Genome Resources curated wild-type expression
Description: Peripheral glial cell associated with the SNc (Goodman and Doe, 1993). It is located more distally than peripheral glial cell 1.
Identifier: FBbt:00001331
Synonyms: peripheral glial cell 4
Parent terms: is a embryonic/larval lateral glial cell; is a larval PNS glial cell; part of larval segmental nerve branch SNc of A1-7

Genes expressed here (1):
- Con (Connectin): (embryonic stage, immunohistochemistry) PMID:1505024
